GO term: prenylcysteine catabolic process
Species: Gallus gallus
Database: Gene Ontology annotations
Description: The chemical reactions and pathways resulting in the breakdown of prenylcysteine, 3-methyl-2-buten-1-yl-cysteine, a derivative of the amino acid cysteine formed by the covalent addition of a prenyl residue.
Identifier: GO:0030328
Synonyms: prenylcysteine breakdown; prenylcysteine catabolism; prenylcysteine degradation
Parent terms: is a modified amino acid catabolic process
Aspect: biological process
Evidence codes: IEA electronic annotation

Genes annotated directly (2):
- PCYOX1L (prenylcysteine oxidase 1 like): involved in, IEA
- PCYOX1 (prenylcysteine oxidase 1): involved in, IEA
